Organism: Homo sapiens
Source: Probes & Drugs

Targets (16):
- POS-1: biochemical pActivity 4.41
- RORC (RAR related orphan receptor C): biochemical pActivity 4.7
- MEN1 (menin 1): biochemical pActivity 4.78
- BLM (BLM RecQ like helicase): biochemical pActivity 4.55
- ALDH1A1 (aldehyde dehydrogenase 1 family member A1): biochemical pActivity 4.6
- GAA (alpha glucosidase): biochemical pActivity 5.35
- NSD2 (nuclear receptor binding SET domain protein 2): biochemical pActivity 5.83
- HTT (huntingtin): biochemical pActivity 4.6
- KDM4E (lysine demethylase 4E): biochemical pActivity 4.45
- MAPK1 (mitogen-activated protein kinase 1): biochemical pActivity 4.9
- MEX-5: biochemical pActivity 4.79
- FTL (ferritin light chain): biochemical pActivity 4.5
- FBXO3 (F-box protein 3): biochemical pActivity 4.35
- KMT2A (lysine methyltransferase 2A): biochemical pActivity 4.78
- RECQL (RecQ like helicase): biochemical pActivity 4.85
- MAPT (microtubule associated protein tau): biochemical pActivity 5.12

Compound: PD231373
